Phenotype: hyperactive egg laying
Species: Caenorhabditis elegans
Database: WormBase phenotype annotations
Description: Eggs are laid at an earlier stage of development, eggs are laid in the presence of inhibitors of egg laying, or the inactive phase of the egg-laying cycle is significantly shorter when compared to control.
Identifier: WBPhenotype:0000005
Parent terms: is a egg laying variant
Child terms with annotated genes: constitutive egg laying (20); early eggs laid (9)

Genes whose perturbation gives this phenotype (19):
- 21ur-14100 (ncRNA): (allele) WBPaper00066271
- 21ur-2262 (ncRNA): (allele) WBPaper00066271
- 21ur-4260 (ncRNA): (allele) WBPaper00066271
- 21ur-4646 (ncRNA): (allele) WBPaper00066271
- 21ur-5158 (ncRNA): (allele) WBPaper00066271
- 21ur-7268 (ncRNA): (allele) WBPaper00066271
- 21ur-8078 (ncRNA): (allele) WBPaper00066271
- daf-7 (Dauer larva development regulatory growth factor daf-7): (allele) WB:WBVar00143951
- eat-16 (RGS domain-containing protein;Regulator of G-protein signaling 7): (allele) WBPaper00035489
- egl-4 (cGMP-dependent protein kinase;cGMP-dependent protein kinase egl-4): (allele) WBPaper00038421
- frpr-3 (G-protein coupled receptors family 1 profile domain-containing protein): (RNAi) WBPaper00006132
- goa-1 (Guanine nucleotide-binding protein G(o) subunit alpha): (allele) WBPaper00031438; (allele) WBPaper00062031
- npr-7 (G-protein coupled receptors family 1 profile domain-containing protein): (RNAi) WBPaper00006132
- ocrl-1 (Rho-GAP domain-containing protein): (allele) WBPaper00035489
- rsbp-1 (Abi_C domain-containing protein): (allele) WBPaper00035489
- ser-1 (G-protein coupled receptors family 1 profile domain-containing protein): (RNAi) WBPaper00006132
- unc-103 (Cyclic nucleotide-binding domain-containing protein;Potassium voltage-gated channel unc-103): (allele) WBPaper00041908
- unc-2 (Voltage-dependent calcium channel type A subunit alpha-1): (allele) WB:WBVar00088501; (allele) WB:WBVar00089208; (allele) WB:WBVar00142938; 3 more
- unc-77 (Sodium leak channel NALCN): (allele) WBPaper00066271

Further genes annotated to more specific terms (19):
unc-76, pam-1, unc-17, dgk-1, egl-30, amx-2, C01G10.20, unc-58, egl-19, unc-43, unc-5, unc-32, unc-42, fahd-1, unc-90, B0019.5, unc-105, lev-1, C25D7.19
